Disease: Parkinson's disease 7
Species: Xenopus tropicalis
Database: Alliance of Genome Resources disease annotations
Description: An early-onset Parkinson's disease that has material basis in homozygous or compound heterozygous mutation in the PARK7 gene on chromosome 1p36.
Identifier: DOID:0060370
Synonyms: autosomal recessive early-onset Parkinson's disease 7; autosomal recessive early-onset Parkinson disease 7; PARK7; PARK7-RELATED DISORDERS; Parkinson disease 7
Parent terms: is a autosomal recessive disease; is a early-onset Parkinson's disease
Evidence codes: IEA electronic annotation

Associated genes (1):
- park7 (parkinson protein 7): implicated via orthology, IEA based on DJ-1α (Dme), PARK7 (Hsa), Park7 (Mmu), dj-1β (Dme)
